Phenotype: Infantile onset (part 5 of 5)
Species: Homo sapiens
Database: Human Phenotype Ontology gene annotations
Description: Onset of signs or symptoms of disease between 28 days to one year of life.
Identifier: HP:0003593
Synonyms: Onset in first year of life; Onset in infancy
Parent terms: is a Pediatric onset

Genes with this phenotype in their diseases, continued:
- SLC30A9: psychomotor regression-oculomotor apraxia-movement disorder-nephropathy syndrome (OMIM:617595, 2/6)
- SLC31A1: neurodegeneration and seizures due to copper transport defect (OMIM:620306, 2/2)
- SLC32A1: developmental and epileptic encephalopathy 114 (OMIM:620774, 2/4)
- SLC33A1: Huppke-Brendel syndrome (OMIM:614482, 5/5)
- SLC34A3: hereditary hypophosphatemic rickets with hypercalciuria (OMIM:241530)
- SLC35A1: SLC35A1-congenital disorder of glycosylation (OMIM:603585)
- SLC35B2: leukodystrophy, hypomyelinating, 26, with chondrodysplasia (OMIM:620269, 1/2)
- SLC35C1: leukocyte adhesion deficiency type II (OMIM:266265, 2/2)
- SLC37A4: congenital disorder of glycosylation, type IIw (OMIM:619525, 3/8); glycogen storage disease Ib (OMIM:232220, 1/1)
- SLC38A3: developmental and epileptic encephalopathy 102 (OMIM:619881, 8/10)
- SLC38A8: foveal hypoplasia - optic nerve decussation defect - anterior segment dysgenesis syndrome (OMIM:609218, 9/9)
- SLC39A14: hypermanganesemia with dystonia 2 (OMIM:617013, 1/1)
- SLC39A4: acrodermatitis enteropathica (OMIM:201100, 25/27)
- SLC39A7: agammaglobulinemia 9, autosomal recessive (OMIM:619693, 1/6)
- SLC41A1 (solute carrier family 41 member 1): nephronophthisis-like nephropathy 2 (OMIM:619468, 2/2)
- SLC46A1: hereditary folate malabsorption (OMIM:229050, 2/2)
- SLC51A: cholestasis, progressive familial intrahepatic, 6 (OMIM:619484, 1/1)
- SLC52A3: Brown-Vialetto-van Laere syndrome 1 (OMIM:211530, 3/9)
- SLC5A6 (solute carrier family 5 member 6): neurodegeneration, infantile-onset, biotin-responsive (OMIM:618973, 2/2)
- SLC5A7: congenital myasthenic syndrome 20 (OMIM:617143, 1/5)
- SLC6A17: intellectual developmental disorder, autosomal recessive 48 (OMIM:616269, 2/5)
- SLC6A3: classic dopamine transporter deficiency syndrome (OMIM:613135, 8/11)
- SLC6A6: hypotaurinemic retinal degeneration and cardiomyopathy (OMIM:145350, 2/2)
- SLC6A8: creatine transporter deficiency (OMIM:300352, 13/13)
- SLC7A7: lysinuric protein intolerance (OMIM:222700, 10/10)
- SLC9A7: intellectual developmental disorder, X-linked 108 (OMIM:301024, 5/5)
- SLF2: Atelis syndrome 1 (OMIM:620184, 7/7)
- SLITRK2: intellectual developmental disorder, X-linked 111 (OMIM:301107)
- SLITRK6: high myopia-sensorineural deafness syndrome (OMIM:221200, 6/7)
- SLURP1: mal de Meleda (OMIM:248300)
- SMARCA4: rhabdoid tumor predisposition syndrome 2 (OMIM:613325, 2/2)
- SMARCC2: Coffin-Siris syndrome 8 (OMIM:618362, 15/15)
- SMC3: Cornelia de Lange syndrome 3 (OMIM:610759, 1/2)
- SMG9: NEURODEVELOPMENTAL DISORDER WITH INTENTION TREMOR, PYRAMIDAL SIGNS, DYSPRAXIA, AND OCULAR ANOMALIES (OMIM:619995, 4/5)
- SMN1: spinal muscular atrophy, type 1 (OMIM:253300, 50/66)
- SMPD1: Niemann-Pick disease type A (OMIM:257200, 10/10)
- SNAP29: CEDNIK syndrome (OMIM:609528, 17/17)
- SNAPC4: neurodevelopmental disorder with motor regression, progressive spastic paraplegia, and oromotor dysfunction (OMIM:620515, 1/8)
- SNORD118: leukoencephalopathy with calcifications and cysts (OMIM:614561, 19/37)
- SNUPN: muscular dystrophy, limb-girdle, autosomal recessive 29 (OMIM:620793, 1/18)
- SNX10: autosomal recessive osteopetrosis 8 (OMIM:615085, 2/5)
- SNX14: autosomal recessive spinocerebellar ataxia 20 (OMIM:616354, 2/22)
- SOBP: impaired intellectual development, anterior maxillary protrusion, and strabismus (OMIM:613671)
- SOD1: spastic tetraplegia and axial hypotonia, progressive (OMIM:618598, 1/1)
- SON: ZTTK syndrome (OMIM:617140, 1/1)
- SOST: craniodiaphyseal dysplasia, autosomal dominant (OMIM:122860, 11/11)
- SOX17 (SRY-box transcription factor 17): primary pulmonary hypertension 7 (OMIM:621248, 3/7)
- SOX18: hypotrichosis-lymphedema-telangiectasia-renal defect syndrome (OMIM:137940, 3/5); hypotrichosis-lymphedema-telangiectasia syndrome (OMIM:607823, 1/5)
- SOX6: Tolchin-Le Caignec syndrome (OMIM:618971)
- SP7: osteogenesis imperfecta type 12 (OMIM:613849, 2/2)
- SPARC: osteogenesis imperfecta type 17 (OMIM:616507, 1/2)
- SPATA7: Leber congenital amaurosis 3 (OMIM:604232, 1/10)
- SPEG: myopathy, centronuclear, 5 (OMIM:615959, 3/3)
- SPINK5: Netherton syndrome (OMIM:256500, 2/2)
- SPOUT1: neurodevelopmental disorder with poor growth, seizures, and brain abnormalities (OMIM:621154, 28/28)
- SPR: dopa-responsive dystonia due to sepiapterin reductase deficiency (OMIM:612716)
- SPRED2: Noonan syndrome 14 (OMIM:619745, 1/3)
- SPTAN1 (spectrin alpha, non-erythrocytic 1): developmental and epileptic encephalopathy, 5 (OMIM:613477, 3/3); DEVELOPMENTAL DELAY WITH OR WITHOUT EPILEPSY (OMIM:620540, 5/14)
- SPTBN2: autosomal recessive spinocerebellar ataxia 14 (OMIM:615386, 3/3); spinocerebellar ataxia type 5 (OMIM:600224, 1/1)
- SPTSSA: spastic paraplegia 90A, autosomal dominant (OMIM:620416, 2/2); spastic paraplegia 90B, autosomal recessive (OMIM:620417, 1/1)
- SRCAP: developmental delay, hypotonia, musculoskeletal defects, and behavioral abnormalities (OMIM:619595); Floating-Harbor syndrome (OMIM:136140, 1/1)
- SRD5A3: SRD5A3-congenital disorder of glycosylation (OMIM:612379, 1/7); Kahrizi syndrome (OMIM:612713, 1/3)
- SRP68: neutropenia, severe congenital, 10, autosomal recessive (OMIM:620534, 1/1)
- SRPK3: intellectual developmental disorder, X-linked 114 (OMIM:301134, 6/8)
- SRRM2: intellectual developmental disorder, autosomal dominant 72 (OMIM:620439)
- ST3GAL3: developmental and epileptic encephalopathy, 15 (OMIM:615006, 4/4)
- ST3GAL5: GM3 synthase deficiency (OMIM:609056)
- STAG1: intellectual developmental disorder, autosomal dominant 47 (OMIM:617635, 10/16)
- STAT2: primary immunodeficiency with post-measles-mumps-rubella vaccine viral infection (OMIM:616636, 1/3)
- STAT3: STAT3-related early-onset multisystem autoimmune disease (OMIM:615952, 5/16); hyper-IgE recurrent infection syndrome 1, autosomal dominant (OMIM:147060)
- STAT6 (signal transducer and activator of transcription 6): hyper-IgE syndrome 6, autosomal dominant, with recurrent infections (OMIM:620532, 16/16)
- STEAP3: severe congenital hypochromic anemia with ringed sideroblasts (OMIM:615234, 2/3)
- STING1: STING-associated vasculopathy with onset in infancy (OMIM:615934, 2/6)
- STK4: combined immunodeficiency due to STK4 deficiency (OMIM:614868, 1/4)
- STS: recessive X-linked ichthyosis (OMIM:308100, 8/35)
- STT3A: STT3A-congenital disorder of glycosylation (OMIM:615596, 2/2); congenital disorder of glycosylation, type Iw, autosomal dominant (OMIM:619714, 4/16)
- STX11: familial hemophagocytic lymphohistiocytosis 4 (OMIM:603552, 11/28)
- STX1B: generalized epilepsy with febrile seizures plus, type 9 (OMIM:616172, 2/25)
- STXBP1: developmental and epileptic encephalopathy, 4 (OMIM:612164, 4/5)
- STXBP2: familial hemophagocytic lymphohistiocytosis 5 (OMIM:613101, 8/13)
- SUCLA2: mitochondrial DNA depletion syndrome, encephalomyopathic form with methylmalonic aciduria (OMIM:612073, 1/2)
- SUCLG1: mitochondrial DNA depletion syndrome 9 (OMIM:245400, 1/1)
- SUPT16H: neurodevelopmental disorder with dysmorphic facies and thin corpus callosum (OMIM:619480, 1/5)
- SURF1: mitochondrial complex IV deficiency, nuclear type 1 (OMIM:220110, 2/2)
- SV2A: developmental and epileptic encephalopathy 113 (OMIM:620772, 2/2)
- SVIL: myofibrillar myopathy 10 (OMIM:619040, 1/4)
- SYK (spleen associated tyrosine kinase): immunodeficiency 82 with systemic inflammation (OMIM:619381, 3/3)
- SYNE4: autosomal recessive nonsyndromic hearing loss 76 (OMIM:615540)
- SYNGAP1: intellectual developmental disorder, autosomal dominant 5 (OMIM:612621, 3/3)
- SYNJ1: developmental and epileptic encephalopathy, 53 (OMIM:617389, 2/7)
- SYT1: infantile hypotonia-oculomotor anomalies-hyperkinetic movements-developmental delay syndrome (OMIM:618218, 11/11)
- SZT2: developmental and epileptic encephalopathy, 18 (OMIM:615476, 3/3)
- TACO1: mitochondrial complex IV deficiency, nuclear type 1 (OMIM:220110, 2/2)
- TAF13: intellectual developmental disorder, autosomal recessive 60 (OMIM:617432, 4/4)
- TAF2: microcephaly-thin corpus callosum-intellectual disability syndrome (OMIM:615599, 2/4)
- TAF8: neurodevelopmental disorder with severe motor impairment, absent language, cerebral hypomyelination, and brain atrophy (OMIM:619972, 1/1)
- TAFAZZIN: Barth syndrome (OMIM:302060, 1/1)
- TANGO2: recurrent metabolic encephalomyopathic crises-rhabdomyolysis-cardiac arrhythmia-intellectual disability syndrome (OMIM:616878, 5/15)
- TARS2: combined oxidative phosphorylation defect type 21 (OMIM:615918, 1/1)
- TBC1D23: pontocerebellar hypoplasia, type 11 (OMIM:617695, 6/7)
- TBC1D24: Rolandic epilepsy-paroxysmal exercise-induced dystonia-writer's cramp syndrome (OMIM:608105, 2/6); familial infantile myoclonic epilepsy (OMIM:605021, 4/4); developmental and epileptic encephalopathy, 16 (OMIM:615338, 2/2)
- TBC1D7: macrocephaly/megalencephaly syndrome, autosomal recessive (OMIM:248000, 2/2)
- TBC1D8B: nephrotic syndrome, type 20 (OMIM:301028, 1/6)
- TBCB: neurodevelopmental disorder with behavioral abnormalities and childhood-onset spastic paraplegia (OMIM:621382, 10/10)
- TBCD: early-onset progressive diffuse brain atrophy-microcephaly-muscle weakness-optic atrophy syndrome (OMIM:617193, 6/8)
- TBCE: encephalopathy, progressive, with amyotrophy and optic atrophy (OMIM:617207, 4/6)
- TBCK: hypotonia, infantile, with psychomotor retardation and characteristic facies 3 (OMIM:616900, 7/20)
- TBK1: autoinflammation with arthritis and vasculitis (OMIM:620880, 4/4); encephalopathy, acute, infection-induced (herpes-specific), susceptibility to, 8 (OMIM:617900, 1/2)
- TBL1X: hypothyroidism, congenital, nongoitrous, 8 (OMIM:301033, 6/8)
- TBL1XR1: intellectual developmental disorder, autosomal dominant 41 (OMIM:616944, 1/1)
- TBR1: intellectual developmental disorder with autism and speech delay (OMIM:606053)
- TBX19: congenital isolated adrenocorticotropic hormone deficiency (OMIM:201400)
- TBX21: immunodeficiency 88 (OMIM:619630, 1/1)
- TBXA2R: bleeding disorder, platelet-type, 13, susceptibility to (OMIM:614009, 1/1)
- TCEAL1: neurodevelopmental disorder with gait disturbance, dysmorphic facies, and behavioral abnormalities, X-linked (OMIM:301094, 7/7)
- TCF20: developmental delay with variable intellectual impairment and behavioral abnormalities (OMIM:618430, 2/2)
- TCF3: agammaglobulinemia 8, autosomal dominant (OMIM:616941, 4/4); agammaglobulinemia 8b, autosomal recessive (OMIM:619824, 1/2)
- TCIRG1: autosomal recessive osteopetrosis 1 (OMIM:259700, 5/5)
- TCN2: transcobalamin II deficiency (OMIM:275350, 3/4)
- TCTN2: Joubert syndrome 24 (OMIM:616654)
- TECR: intellectual developmental disorder, autosomal recessive 14 (OMIM:614020, 4/4)
- TEFM (transcription elongation factor, mitochondrial): combined oxidative phosphorylation deficiency 58 (OMIM:620451, 1/7)
- TELO2: TELO2-related intellectual disability-neurodevelopmental disorder (OMIM:616954, 4/6)
- TET2 (tet methylcytosine dioxygenase 2): immunodeficiency 75 (OMIM:619126, 3/3)
- TGFB1: cystic fibrosis (OMIM:219700, 6/7)
- TGFBI: Reis-Bucklers corneal dystrophy (OMIM:608470, 2/2)
- TGFBR2: Loeys-Dietz syndrome 2 (OMIM:610168, 1/1)
- TGM3: uncombable hair syndrome 2 (OMIM:617251)
- TH: TH-deficient dopa-responsive dystonia (OMIM:605407)
- THAP11: Methylmalonic Aciduria and Homocystinuria, cblL Type (OMIM:620940, 1/1)
- THOC6: THOC6-related developmental delay-microcephaly-facial dysmorphism syndrome (OMIM:613680, 2/4)
- THPO: congenital amegakaryocytic thrombocytopenia 2 (OMIM:620481, 1/5)
- THUMPD1: neurodevelopmental disorder with speech delay and variable ocular anomalies (OMIM:619989)
- TIAM1: neurodevelopmental disorder with language delay and seizures (OMIM:619908, 2/5)
- TIMM50: 3-methylglutaconic aciduria type 9 (OMIM:617698, 5/5)
- TIMMDC1 (translocase of inner mitochondrial membrane domain containing 1): mitochondrial complex I deficiency, nuclear type 31 (OMIM:618251, 3/3)
- TINF2: Revesz syndrome (OMIM:268130, 1/1)
- TJP2: cholestasis, progressive familial intrahepatic, 4 (OMIM:615878, 1/2)
- TK2: mitochondrial DNA depletion syndrome, myopathic form (OMIM:609560, 3/4)
- TLK2: intellectual developmental disorder, autosomal dominant 57 (OMIM:618050, 11/12)
- TLR8: immunodeficiency 98 with autoinflammation, X-linked (OMIM:301078, 2/6)
- TMEM106B: leukodystrophy, hypomyelinating, 16 (OMIM:617964, 3/4)
- TMEM163 (transmembrane protein 163): leukodystrophy, hypomyelinating, 25 (OMIM:620243, 1/2)
- TMEM38B: osteogenesis imperfecta type 14 (OMIM:615066, 2/8)
- TMEM63B: developmental and epileptic encephalopathy 118 (OMIM:621250, 8/17)
- TMEM63C: spastic paraplegia 87, autosomal recessive (OMIM:619966, 5/7)
- TMEM67: COACH syndrome 1 (OMIM:216360)
- TMTC3: lissencephaly 8 (OMIM:617255)
- TMX2: neurodevelopmental disorder with microcephaly, cortical malformations, and spasticity (OMIM:618730)
- TNFAIP3: autoinflammatory syndrome, familial, Behcet-like 1 (OMIM:616744, 1/11)
- TNFRSF11A: autosomal recessive osteopetrosis 7 (OMIM:612301, 5/8)
- TNFRSF11B: juvenile Paget disease (OMIM:239000, 1/1)
- TNFSF11: autosomal recessive osteopetrosis 2 (OMIM:259710, 3/6)
- TNIK: intellectual developmental disorder, autosomal recessive 54 (OMIM:617028, 4/4)
- TNNT1: nemaline myopathy 5C, autosomal dominant (OMIM:620389, 3/10); nemaline myopathy 5B, autosomal recessive, childhood-onset (OMIM:620386, 3/4)
- TNNT2: dilated cardiomyopathy 1D (OMIM:601494, 3/12)
- TNPO2 (transportin 2): intellectual developmental disorder with hypotonia, impaired speech, and dysmorphic facies (OMIM:619556)
- TNR: neurodevelopmental disorder, nonprogressive, with spasticity and transient opisthotonus (OMIM:619653)
- TOGARAM1: Joubert syndrome 37 (OMIM:619185, 4/5)
- TOM1: immunodeficiency 85 and autoimmunity (OMIM:619510, 1/2)
- TOMM7: Garg-Mishra progeroid syndrome (OMIM:620601, 2/2)
- TP53: bone marrow failure syndrome 5 (OMIM:618165, 1/2)
- TP53RK: Galloway-Mowat syndrome 4 (OMIM:617730, 2/4)
- TP63 (tumor protein p63): ectrodactyly, ectodermal dysplasia, and cleft lip-palate syndrome 3 (OMIM:604292, 2/6)
- TPK1: childhood encephalopathy due to thiamine pyrophosphokinase deficiency (OMIM:614458, 2/5)
- TPM2: congenital myopathy 23 (OMIM:609285, 2/7)
- TPO: thyroid dyshormonogenesis 2A (OMIM:274500, 1/1)
- TPP2: immunodeficiency 78 with autoimmunity and developmental delay (OMIM:619220, 4/4)
- TPR: intellectual developmental disorder, autosomal recessive 79 (OMIM:620393, 2/2)
- TRAC: TCR-alpha-beta-positive T-cell deficiency (OMIM:615387, 1/2)
- TRAF7: cardiac, facial, and digital anomalies with developmental delay (OMIM:618164, 1/7)
- TRAPPC12: early-onset progressive encephalopathy-hearing loss-pons hypoplasia-brain atrophy syndrome (OMIM:617669, 1/3)
- TRAPPC2L: encephalopathy, progressive, early-onset, with episodic rhabdomyolysis (OMIM:618331, 2/2)
- TRAPPC6B: neurodevelopmental disorder with microcephaly, epilepsy, and brain atrophy (OMIM:617862, 1/5)
- TRAPPC9: intellectual developmental disorder, autosomal recessive 13 (OMIM:613192, 3/3)
- TRDN: catecholaminergic polymorphic ventricular tachycardia 5 (OMIM:615441, 2/3)
- TREX1: chilblain lupus 1 (OMIM:610448, 1/3)
- TRIM2: Charcot-Marie-Tooth disease type 2R (OMIM:615490, 1/1)
- TRIM28: Wilms Tumor 7 (OMIM:621332, 4/5)
- TRIM37: mulibrey nanism (OMIM:253250, 3/3)
- TRIO: intellectual developmental disorder, autosomal dominant 44, with microcephaly (OMIM:617061, 15/15); intellectual developmental disorder, autosomal dominant 63, with macrocephaly (OMIM:618825, 9/9)
- TRIOBP: autosomal recessive nonsyndromic hearing loss 28 (OMIM:609823)
- TRIP13: mosaic variegated aneuploidy syndrome 3 (OMIM:617598, 3/6)
- TRIT1: combined oxidative phosphorylation deficiency 35 (OMIM:617873, 1/1)
- TRMT1: intellectual developmental disorder, autosomal recessive 68 (OMIM:618302, 3/3)
- TRMU: acute infantile liver failure due to synthesis defect of mtDNA-encoded proteins (OMIM:613070, 10/13)
- TRNT1: congenital sideroblastic anemia-B-cell immunodeficiency-periodic fever-developmental delay syndrome (OMIM:616084, 6/12)
- TRPA1: familial episodic pain syndrome with predominantly upper body involvement (OMIM:615040)
- TRPM4: erythrokeratodermia variabilis et progressiva 6 (OMIM:618531, 18/18)
- TRPM6: intestinal hypomagnesemia 1 (OMIM:602014, 5/5)
- TRPV3: Olmsted syndrome 1 (OMIM:614594, 6/6)
- TRPV4: spondylometaphyseal dysplasia, Kozlowski type (OMIM:184252, 1/6); parastremmatic dwarfism (OMIM:168400, 3/3)
- TSC1: Focal Cortical Dysplasia of Taylor (OMIM:607341)
- TSC2: tuberous sclerosis 2 (OMIM:613254, 1/1); Focal Cortical Dysplasia of Taylor (OMIM:607341)
- TSEN15: pontocerebellar hypoplasia, type 2F (OMIM:617026, 3/4)
- TSHB: isolated thyroid-stimulating hormone deficiency (OMIM:275100, 3/3)
- TSPYL1: sudden infant death-dysgenesis of the testes syndrome (OMIM:608800)
- TTI1: neurodevelopmental disorder with microcephaly and movement abnormalities (OMIM:620445)
- TTI2: intellectual developmental disorder, autosomal recessive 39 (OMIM:615541)
- TTN: early-onset myopathy with fatal cardiomyopathy (OMIM:611705, 3/5)
- TUBA4A: spastic ataxia 11, autosomal dominant (OMIM:621226, 1/12); congenital myopathy 26 (OMIM:621225, 1/2)
- TUBB2A: complex cortical dysplasia with other brain malformations 5 (OMIM:615763, 2/2)
- TUBB4A: leukodystrophy, hypomyelinating, 6 (OMIM:612438, 2/11)
- TUBB6: facial palsy, congenital, with ptosis and velopharyngeal dysfunction (OMIM:617732)
- TUBGCP2: pachygyria, microcephaly, developmental delay, and dysmorphic facies, with or without seizures (OMIM:618737)
- TUFM: combined oxidative phosphorylation defect type 4 (OMIM:610678)
- TUFT1: woolly hair-skin fragility syndrome (OMIM:620415, 2/9)
- TULP1: Leber congenital amaurosis 15 (OMIM:613843, 5/7)
- TULP3: hepatorenocardiac degenerative fibrosis (OMIM:619902, 1/15)
- TWIST1: Robinow-Sorauf syndrome (OMIM:180750, 1/1); TWIST1-related craniosynostosis (OMIM:123100, 1/2)
- TWNK: mitochondrial DNA depletion syndrome 7 (hepatocerebral type) (OMIM:271245, 2/2)
- TXN2: combined oxidative phosphorylation deficiency 29 (OMIM:616811)
- TYMS: digenic dyskeratosis congenita (OMIM:620040, 6/9)
- UBA5: developmental and epileptic encephalopathy, 44 (OMIM:617132, 3/9)
- UBE2A (ubiquitin conjugating enzyme E2 A): intellectual developmental disorder, X-linked, syndromic, Nascimento type (OMIM:300860, 5/5)
- UBE3C: neurodevelopmental disorder with absent speech and movement and behavioral abnormalities (OMIM:620270, 2/3)
- UBTF: childhood-onset motor and cognitive regression syndrome with extrapyramidal movement disorder (OMIM:617672, 3/7)
- UFC1: neurodevelopmental disorder with spasticity and poor growth (OMIM:618076, 8/8)
- UFSP2: developmental and epileptic encephalopathy 106 (OMIM:620028, 7/8); spondyloepimetaphyseal dysplasia, di rocco type (OMIM:617974, 1/1)
- UNC13A: neurodevelopmental disorder with speech delay, movement abnormalities, and seizures (OMIM:621456, 2/7)
- UNC13D: familial hemophagocytic lymphohistiocytosis 3 (OMIM:608898, 6/15)
- UNC45B: myofibrillar myopathy 11 (OMIM:619178, 1/10)
- UPB1: beta-ureidopropionase deficiency (OMIM:613161, 4/4)
- UQCRB: mitochondrial complex III deficiency nuclear type 3 (OMIM:615158, 1/1)
- UQCRQ: mitochondrial complex III deficiency nuclear type 4 (OMIM:615159)
- USB1: poikiloderma with neutropenia (OMIM:604173, 9/9)
- USH1C: Usher syndrome type 1B (OMIM:276900, 1/1)
- USP53: cholestasis, progressive familial intrahepatic, 7, with or without hearing loss (OMIM:619658, 6/10)
- UVSSA: UV-sensitive syndrome 3 (OMIM:614640)
- VAMP1: myasthenic syndrome, congenital, 25, presynaptic (OMIM:618323)
- VAMP2 (vesicle associated membrane protein 2): neurodevelopmental disorder with hypotonia and autistic features with or without hyperkinetic movements (OMIM:618760)
- VARS1 (valyl-tRNA synthetase 1): neurodevelopmental disorder with microcephaly, seizures, and cortical atrophy (OMIM:617802, 1/2)
- VARS2: combined oxidative phosphorylation defect type 20 (OMIM:615917, 1/1)
- VDR: vitamin D-dependent rickets, type 2A (OMIM:277440)
- VHL: Chuvash polycythemia (OMIM:263400, 1/1)
- VLDLR: cerebellar ataxia, impaired intellectual development, and dysequilibrium syndrome 1 (OMIM:224050, 4/4)
- VMA12 (vacuolar ATPase assembly factor VMA12): TMEM199-CDG (OMIM:616829, 2/7)
- VMA22: CCDC115-CDG (OMIM:616828)
- VPS13D: autosomal recessive cerebellar ataxia-saccadic intrusion syndrome (OMIM:607317, 2/12)
- VPS33A: mucopolysaccharidosis-plus syndrome (OMIM:617303, 2/2)
- VPS33B (VPS33B late endosome and lysosome associated): keratoderma-ichthyosis-deafness syndrome, autosomal recessive (OMIM:620009, 2/3); Progressive Familial Intrahepatic Cholestasis 12 (OMIM:620010, 3/3)
- VPS37A: hereditary spastic paraplegia 53 (OMIM:614898, 6/9)
- VPS41: spinocerebellar ataxia, autosomal recessive 29 (OMIM:619389, 4/8)
- VPS45: congenital neutropenia-myelofibrosis-nephromegaly syndrome (OMIM:615285, 5/7)
- VPS53: pontocerebellar hypoplasia type 2E (OMIM:615851, 12/12)
- WAC: DeSanto-Shinawi syndrome due to WAC point mutation (OMIM:616708)
- WARS1: neurodevelopmental disorder with microcephaly and speech delay, with or without brain abnormalities (OMIM:620317, 4/4)
- WARS2: neurodevelopmental disorder, mitochondrial, with abnormal movements and lactic acidosis, with or without seizures (OMIM:617710, 1/1)
- WAS: Wiskott-Aldrich syndrome (OMIM:301000, 13/13)
- WASHC4: intellectual developmental disorder, autosomal recessive 43 (OMIM:615817, 7/7)
- WBP4: NEURODEVELOPMENTAL DISORDER WITH HYPOTONIA, FEEDING DIFFICULTIES, FACIAL DYSMORPHISM, AND BRAIN ABNORMALITIES (OMIM:620852, 1/1)
- WDR26: Skraban-Deardorff syndrome (OMIM:617616)
- WDR4: Galloway-Mowat syndrome 6 (OMIM:618347, 2/2)
- WDR45B: neurodevelopmental disorder with spastic quadriplegia and brain abnormalities with or without seizures (OMIM:617977, 3/6)
- WDR62: microcephaly 2, primary, autosomal recessive, with or without cortical malformations (OMIM:604317, 8/9)
- WDR73: Galloway-Mowat syndrome 1 (OMIM:251300)
- WDR81: cerebellar ataxia, impaired intellectual development, and dysequilibrium syndrome 2 (OMIM:610185, 2/2)
- WDR83OS: neurodevelopmental disorder with variable familial hypercholanemia (OMIM:621016, 3/14)
- WLS: Zaki syndrome (OMIM:619648, 8/10)
- WNK1: neuropathy, hereditary sensory and autonomic, type 2A (OMIM:201300)
- WSB2: Luo-Agrawal neurodevelopmental syndrome (OMIM:621552, 2/5)
- WWOX: autosomal recessive spinocerebellar ataxia 12 (OMIM:614322, 3/6); developmental and epileptic encephalopathy, 28 (OMIM:616211, 15/25)
- YARS1: neurologic, endocrine, and pancreatic disease, multisystem, infantile-onset 2 (OMIM:619418, 2/2)
- YARS2: myopathy, lactic acidosis, and sideroblastic anemia 2 (OMIM:613561, 3/3)
- YIF1B: Kaya-Barakat-Masson syndrome (OMIM:619125, 4/5)
- YIPF5: microcephaly, epilepsy, and diabetes syndrome 2 (OMIM:619278, 6/6)
- YME1L1: optic atrophy 11 (OMIM:617302, 4/4)
- YRDC: Galloway-Mowat syndrome 10 (OMIM:619609, 2/3)
- YWHAG: developmental and epileptic encephalopathy, 56 (OMIM:617665, 4/4)
- YWHAZ (tyrosine 3-monooxygenase/tryptophan 5-monooxygenase activation protein zeta): Popov-Chang syndrome (OMIM:618428, 2/2)
- ZAP70: autoimmune disease, multisystem, infantile-onset, 2 (OMIM:617006); combined immunodeficiency due to ZAP70 deficiency (OMIM:269840, 3/3)
- ZBTB18 (zinc finger and BTB domain containing 18): intellectual developmental disorder, autosomal dominant 22 (OMIM:612337, 1/1)
- ZFHX3: idiopathic generalized epilepsy 20 (OMIM:621500, 2/8)
- ZFYVE19: cholestasis, progressive familial intrahepatic, 9 (OMIM:619849, 4/9)
- ZIC1: craniosynostosis 6 (OMIM:616602, 6/9)
- ZMIZ1: neurodevelopmental disorder with dysmorphic facies and distal skeletal anomalies (OMIM:618659)
- ZMPSTE24: mandibuloacral dysplasia with type B lipodystrophy (OMIM:608612, 1/1)
- ZMYM2: neurodevelopmental-craniofacial syndrome with variable renal and cardiac abnormalities (OMIM:619522)
- ZMYM3 (zinc finger MYM-type containing 3): intellectual developmental disorder, X-linked 112 (OMIM:301111, 3/3)
- ZMYND10: primary ciliary dyskinesia 22 (OMIM:615444, 2/5)
- ZMYND11: intellectual developmental disorder, autosomal dominant 30, with speech delay and behavioral abnormalities (OMIM:616083)
- ZNF142: neurodevelopmental disorder with impaired speech and hyperkinetic movements (OMIM:618425, 5/7)
- ZNF407: short stature, impaired intellectual development, microcephaly, hypotonia, and ocular anomalies (OMIM:619557, 2/2)
- ZNF408: exudative vitreoretinopathy 6 (OMIM:616468, 1/6)
- ZNF462: Weiss-Kruszka syndrome (OMIM:618619)
- ZNF526: Dentici-Novelli neurodevelopmental syndrome (OMIM:619877, 1/5)
- ZNF668: neurodevelopmental disorder with poor growth, large ears, and dysmorphic facies (OMIM:620194, 3/3)
- ZNF808: pancreatic agenesis 3 (OMIM:620991, 10/15)
- ZNFX1: immunodeficiency 91 and hyperinflammation (OMIM:619644, 2/4)
- ZSWIM6: neurodevelopmental disorder with movement abnormalities, abnormal gait, and autistic features (OMIM:617865, 7/7)
